Organism: Drosophila melanogaster
Source: FlyBase phenotype annotations (phenotypic class, or the anatomical structure affected)

Genes whose perturbation gives this phenotype (1):
- Poxn (Pox neuro): Poxn<70> PMID:11277402

Phenotype: metathoracic ventral Kolbchen vbd
Any Kolbchen (FBbt:00005199) that is part of some larval metathoracic ventral' sensory cluster (FBbt:00052126).
Identifier: FBbt:00002775
Synonyms: metathoracic ventral Kolbchen ventral black dot; T3 vbd; T3 ventral Kolbchen vbd
Parent terms: is a larval metathoracic sensillum; is a Kolbchen; part of larval metathoracic ventral' sensory cluster
